Organism: Homo sapiens
Source: Harmonizome dataset COSMIC Cell Line Gene Mutation Profiles
Set type: cell line
Association: gene-cell line associations by mutation of gene in cell line
Measurement: gene mutation by data aggregation

Genes (489):
ABCA4, ABCC10, ABCC3, ABCC4, ABCF2, ACAA1, ACSM2A, ACTL7A, ADAMTS20, ADAMTS8, ADAMTSL4, ADCY2, ADCY3, ADPRH, ADRA2C, AGAP1, AGXT, AHNAK2, AIFM1, AIFM3, ALMS1, ALPK2, ANK3, ANKRD30B, ANKRD55,
APOOL, AQP4, ARAP1, ARFGAP1, ARFGEF1, ARHGAP26, ARHGAP35, ARID2, ASB9, ASGR1, ASPH, ASTN1, ATP1A2, ATP2A2, ATP6V1C2, ATXN7L3, AUTS2, AVIL, BARD1, BCAR1, BCAT1, BCL10, BIRC2, BLTP2, BMP1,
BMP8A, BRCA2, BRD2, BRI3, C1QTNF2, C7, CACNA1E, CARNS1, CCDC140, CCDC141, CCDC144A, CCDC18, CCDC191, CCDC33, CCDC81, CCDC88C, CDH18, CDH6, CDHR1, CECR2, CELSR3, CEP152, CEP295, CEP350, CEP89,
CERKL, CFH, CHAD, CHAF1B, CHD6, CHRNG, CIMIP2A, CLCN4, CLGN, CLUH, CNGA1, CNTNAP1, COG1, COL11A2, COL1A1, COL27A1, COL28A1, COL4A4, COL6A1, COL6A2, CPNE8, CR1L, CRAMP1, CRB1, CROCC,
CSMD1, CSMD3, CTBP2, CTNND1, CTSA, CTSW, CUL3, CYC1, DCHS2, DCTN1, DECR2, DENND1B, DES, DLG2, DMXL2, DNAH17, DNAH2, DNAH9, DNAJB4, DNAJC6, DPP10, DPP6, DPP9, DUSP11, DUSP12,
DYSF, ECE2, EGFR, EHD3, EIF4A1, ELMO3, ELMOD3, ELP4, ENDOU, EPB41L3, EPC2, EPHA1, EPHA8, ESPL1, ESYT2, EXOC6B, FAM117A, FAM157A, FAT2, FAT3, FBXO30, FBXO36, FEZ2, FHIP1B, FLG,
FLRT2, FLT1, FLYWCH1, FOCAD, FRAS1, FREM2, FRG2C, FUT3, FYCO1, G0S2, GABBR1, GABRR1, GAS2L2, GBF1, GCK, GCSH, GDF6, GFRAL, GLS2, GLYR1, GPD2, GPHN, GPR149, GPRASP1, GPSM1,
GRB10, GRM8, GSDMA, GTSE1, HCN1, HDAC7, HEG1, HEXD, HHAT, HLA-C, HMCN1, HP, HRNR, HTR1E, HYDIN, ICE1, IDI2, IFIH1, IGHMBP2, IGSF9B, IL12RB1, ILKAP, INCENP, INTS1, IQCE,
IQCN, IRAK4, IRF5, ISG20, ITFG1, ITGA2, ITGAD, ITGAL, ITM2A, ITPR3, JPH3, KAT2A, KCNJ2, KCNJ5, KDM4D, KEAP1, KHSRP, KIAA0232, KIF26B, KIR3DL3, KMT2C, KPNA2, KRABD5, KRT17P1, KRT26,
KRTAP1-1, KRTAP10-4, KRTAP17-1, KRTAP4-11, KRTAP4-6, KSR1, L3MBTL1, LAMA1, LAMA4, LAMC3, LARP4B, LGALS4, LILRB3, LMCD1, LMO3, LRIG2, LRP1, LRP1B, LRRC37A, LRRC43, LTBP1, MACC1, MACF1, MAML1, MAP3K21,
MAPKBP1, MAST2, MAST4, MBTD1, MCAT, MCHR2, MCM10, MCM7, MFSD6, MGRN1, MINDY3, MINPP1, MLXIP, MOAP1, MON2, MPDU1, MRGPRD, MRPL10, MRPS30, MTCL1, MUC21, MUC4, MUC6, MXRA5, MYBBP1A,
MYBL1, MYEOV, MYH15, MYH7, MYH7B, MYO1B, MYO3A, NADK2, NCAM2, NCAPD3, NCKAP5L, NEK5, NHSL2, NLRP5, NME3, NOTCH2NLA, NOX3, NPC1L1, NPEPL1, NSRP1, NUDT14, NUDT18, NUP88, OBSL1, OR12D2,
OR13C9, OR13G1, OR2F1, OR4B1, OR51G1, OR52L1, OR5B17, OR5C1, OR8U1, OSBPL6, OTUD4P1, P3H3, PALM2AKAP2, PARP1, PARP4, PARVB, PASD1, PC, PCDHA2, PCDHB15, PCDHGA6, PCDHGB6, PCK2, PCSK9, PCTP,
PDE6B, PDIA6, PDZD2, PEAR1, PEX11B, PFKFB3, PIBF1, PICALM, PIGG, PKD1L1, PKD1L2, PLB1, PLCB3, PLEKHA4, PLEKHA7, PLEKHG4B, PLK3, PMPCB, POLG2, POLR2J, POM121C, POTEE, PPBP, PPM1N, PPP2R3A,
PPP5C, PRAMEF12, PRAMEF2, PRCP, PREX2, PRKRA, PRMT2, PROKR1, PRPF6, PRR12, PRRC1, PRTG, PRUNE2, PTGFR, PTHLH, PTPN12, PTPN18, PTPN6, PXDN, QRICH2, R3HDM2, RAD9B, RAI1, RBAK, RBBP6,
RDH16, RECQL5, RELN, RERGL, RHOD, RIMBP2, RIMS2, RNF17, RNF19A, RNF220, RNF44, RPL19, RPN2, RPRD2, RPS6KA3, RTTN, RYR3, SAMD9, SCIN, SDK2, SEPTIN14, SERBP1, SERINC5, SERPING1, SFSWAP,
SH3BP4, SHPK, SHROOM4, SIGLEC10, SIGLEC12, SIGLEC16, SIRPB1, SLAMF1, SLC12A2, SLC13A5, SLC25A24, SLC26A3, SLC28A1, SLC30A6, SLC35B1, SLC39A10, SLC75A1, SLFN12L, SLIT1, SMG5, SMG6, SMPD3, SNX24, SPATA2, SPEF2,
SPICE1, SPTBN1, STK4, STX11, SULF2, SYNPO, SYT10, TAF2, TAS1R1, TAS2R1, TCP10L, TENM4, TENT5D, TGFBR1, TIMCC, TLN2, TNNI2, TOP2A, TOX4, TP53, TPSD1, TRAF3IP2, TRIM56, TRPM6, TSHR,
TSKU, TTC8, TTN, UBASH3B, UBE4A, ULK4, UPRT, USH2A, USP14, USP32, USP40, USP50, VPS13B, VPS16, VPS35, VPS37A, VSTM1, VWA5B2, WDR54, WDR64, XRCC1, ZBTB14, ZDHHC4, ZIK1, ZNF177,
ZNF222, ZNF273, ZNF3, ZNF492, ZNF541, ZNF568, ZNF582, ZNF665, ZNF676, ZNF70, ZNF721, ZNF804B, ZNF831, ZNF98

Set: TGBC1TKB
A immortal human cell line cell that has the characteristics: Japanese gallbadder carcinoma metastated to lymph node from the same patient of TGBC2TKB. Cell growth is slow. (Cell Line Ontology, CLO_0050019)
